diabetic retinopathy
Danio rerio, Alliance of Genome Resources disease annotations

Disease of the RETINA as a complication of DIABETES MELLITUS. It is characterized by the progressive microvascular complications, such as ANEURYSM, interretinal EDEMA, and intraocular PATHOLOGIC NEOVASCULARIZATION.

Identifier: DOID:8947
Synonyms: diabetic retinopathies; retinal abnormality - diabetes-related
Parent terms: is a diabetic angiopathy; is a retinal vascular disease
Child terms with annotated genes: proliferative diabetic retinopathy (34); background diabetic retinopathy (6)
Evidence codes: IEA electronic annotation; TAS traceable author statement

Associated genes (197):
- smtla: implicated via orthology, IEA based on GH1 (Hsa)
- igf1ra: marker via orthology, IEA based on Igf1r (Rno)
- ace: implicated via orthology, IEA based on ACE (Hsa)
- adipoqb: implicated via orthology, IEA based on ADIPOQ (Hsa) | marker via orthology, IEA based on ADIPOQ (Hsa)
- si:ch73-208g10.1: marker via orthology, IEA based on Icam1 (Rno)
- mthfr: implicated via orthology, IEA based on MTHFR (Hsa)
- bfb: implicated via orthology, IEA based on CFB (Hsa)
- si:ch73-236c18.3: marker via orthology, IEA based on GGT1 (Hsa)
- apcs: marker via orthology, IEA based on CRP (Hsa)
- mhc1zja: implicated via orthology, IEA based on HLA-B (Hsa); IEA based on HFE (Hsa)
- mhc2dcb: implicated via orthology, IEA based on HLA-DQB1 (Hsa); IEA based on HLA-DQB1 (Hsa), HLA-DRB1 (Hsa)
- cd59a: marker via orthology, IEA based on Cd59b (Rno)
- bdnf: marker via orthology, IEA based on Bdnf (Rno)
- ntd5: marker via orthology, IEA based on APOH (Hsa)
- mhc1zea: implicated via orthology, IEA based on HLA-B (Hsa); IEA based on HFE (Hsa)
- ins: implicated via orthology, IEA based on INS (Hsa)
- pon1: marker via orthology, IEA based on PON1 (Hsa) | implicated via orthology, IEA based on PON1 (Hsa)
- timm44: marker via orthology, IEA based on Timm44 (Rno)
- edn1: marker via orthology, IEA based on EDN1 (Hsa), Edn1 (Rno) | implicated via orthology, IEA based on EDN1 (Hsa)
- itga2.3: implicated via orthology, IEA based on ITGA2 (Hsa)
- akr1b1.1 (aldo-keto reductase family 1, member B1 (aldose reductase), tandem duplicate 1): marker via orthology, IEA based on Akr1b1 (Rno) | implicated via orthology, IEA based on AKR1B1 (Hsa); IEA based on AKR1B1 (Hsa), Akr1b1 (Rno)
- sod1: implicated via orthology, IEA based on SOD1 (Hsa)
- icam3: implicated via orthology, IEA based on ICAM1 (Hsa) | marker via orthology, IEA based on ICAM1 (Hsa), Icam1 (Rno)
- casp3b: marker via orthology, IEA based on Casp3 (Rno)
- vegfab: implicated via orthology, IEA based on VEGFA (Hsa) | marker via orthology, IEA based on VEGFA (Hsa), Vegfa (Rno)
- itga2.2: implicated via orthology, IEA based on ITGA2 (Hsa)
- adipoqa: marker via orthology, IEA based on ADIPOQ (Hsa) | implicated via orthology, IEA based on ADIPOQ (Hsa)
- ccl35.2: marker via orthology, IEA based on CCL5 (Hsa); IEA based on CCL5 (Hsa), Ccl2 (Rno)
- tnfb: marker via orthology, IEA based on TNF (Hsa) | implicated via orthology, IEA based on LTA (Hsa); IEA based on LTA (Hsa), TNF (Hsa)
- cxcl12b: marker via orthology, IEA based on CXCL12 (Hsa)
- aoc2 (amine oxidase copper containing 2): marker via orthology, IEA based on AOC3 (Hsa)
- ly97.3: marker via orthology, IEA based on Cd59b (Rno)
- cfhl2: implicated via orthology, IEA based on CFH (Hsa)
- serpinf1: marker via orthology, IEA based on SERPINF1 (Hsa), Serpinf1 (Rno); IEA based on SERPINF1 (Hsa) | implicated via orthology, IEA based on SERPINF1 (Hsa)
- pdx1: implicated, TAS (sa280) PMID:32106290; TAS (uh10) PMID:32139597
- plk4: marker via orthology, IEA based on Plk4 (Rno)
- ace2: implicated via orthology, IEA based on ACE2 (Hsa)
- ccl38.1: marker via orthology, IEA based on Ccl2 (Rno)
- si:dkey-222h21.12: marker via orthology, IEA based on GGT1 (Hsa)
- cfh (complement factor H): implicated via orthology, IEA based on CFH (Hsa)
- rnasel3: implicated via orthology, IEA based on ANG (Hsa)
- vtnb: marker via orthology, IEA based on VTN (Hsa)
- cfb: implicated via orthology, IEA based on CFB (Hsa)
- fgf2: marker via orthology, IEA based on FGF2 (Hsa), Fgf2 (Rno) | implicated via orthology, IEA based on FGF2 (Hsa)
- f3b (coagulation factor III, tissue factor b): marker via orthology, IEA based on F3 (Hsa)
- mhc2dbb: implicated via orthology, IEA based on HLA-DQB1 (Hsa), HLA-DRB1 (Hsa); IEA based on HLA-DQB1 (Hsa)
- sod3b: implicated via orthology, IEA based on SOD3 (Hsa)
- mhc1uba: implicated via orthology, IEA based on HLA-B (Hsa); IEA based on HFE (Hsa)
- apoa4b.3: marker via orthology, IEA based on APOA4 (Hsa)
- ptenb: marker via orthology, IEA based on Pten (Rno)
- nfe2l2a: implicated via orthology, IEA based on Nfe2l2 (Rno)
- oclna: marker via orthology, IEA based on Ocln (Rno)
- thbs1a: marker via orthology, IEA based on Thbs1 (Rno)
- eng: marker via orthology, IEA based on ENG (Hsa)
- ep300a: implicated via orthology, IEA based on Ep300 (Rno)
- si:ch73-59p9.2: marker via orthology, IEA based on GGT1 (Hsa)
- ppargc1a: marker via orthology, IEA based on Ppargc1a (Rno)
- vcam1b: marker via orthology, IEA based on VCAM1 (Hsa)
- keap1b: marker via orthology, IEA based on Keap1 (Rno)
- epob (erythropoietin b): implicated via orthology, IEA based on EPO (Hsa)
- serpina1l (serine (or cysteine) proteinase inhibitor, clade A (alpha-1 antiproteinase, antitrypsin), member 1, like): marker via orthology, IEA based on SERPINA4 (Hsa)
- epoa: implicated via orthology, IEA based on EPO (Hsa)
- f7i: marker via orthology, IEA based on F7 (Hsa)
- gstm.2: implicated via orthology, IEA based on GSTM1 (Hsa)
- ep300b: implicated via orthology, IEA based on Ep300 (Rno)
- adrb3b (adrenoceptor beta 3b): implicated via orthology, IEA based on ADRB3 (Hsa)
- il10 (interleukin 10): implicated via orthology, IEA based on IL10 (Hsa) | marker via orthology, IEA based on IL10 (Hsa)
- vdrb: implicated via orthology, IEA based on VDR (Hsa)
- cfhl1: implicated via orthology, IEA based on CFH (Hsa)
- vegfaa: implicated via orthology, IEA based on VEGFA (Hsa) | marker via orthology, IEA based on VEGFA (Hsa), Vegfa (Rno)
- adrb3a: implicated via orthology, IEA based on ADRB3 (Hsa)
- wfs1a: implicated via orthology, IEA based on WFS1 (Hsa)
- egfra (epidermal growth factor receptor a (erythroblastic leukemia viral (v-erb-b) oncogene homolog, avian)): marker via orthology, IEA based on EGFR (Hsa)
- mmp9: marker via orthology, IEA based on MMP9 (Hsa) | implicated via orthology, IEA based on MMP9 (Hsa)
- cat: marker via orthology, IEA based on Cat (Rno)
- igf1: marker via orthology, IEA based on IGF1 (Hsa) | implicated via orthology, IEA based on IGF1 (Hsa)
- agt: implicated via orthology, IEA based on AGT (Hsa), Agt (Rno)
- f3a: marker via orthology, IEA based on F3 (Hsa)
- elna: implicated via orthology, IEA based on ELN (Hsa)
- vtna: marker via orthology, IEA based on VTN (Hsa), Vtn (Rno)
- hif1ab: marker via orthology, IEA based on HIF1A (Hsa) | implicated via orthology, IEA based on Hif1a (Rno)
- becn1: marker via orthology, IEA based on Becn1 (Rno)
- mespba: marker via orthology, IEA based on MESP1 (Hsa)
- aldh3b1: implicated, TAS (zf4314) PMID:41980976
- vcam1a: marker via orthology, IEA based on VCAM1 (Hsa)
- crp6: marker via orthology, IEA based on CRP (Hsa)
- robo1: marker via orthology, IEA based on Robo1 (Rno)
- acp1: implicated via orthology, IEA based on ACP1 (Hsa)
- mhc1zfa: implicated via orthology, IEA based on HLA-B (Hsa); IEA based on HFE (Hsa)
- mhc1uma: implicated via orthology, IEA based on HFE (Hsa); IEA based on HLA-B (Hsa)
- nos1: marker via orthology, IEA based on Nos1 (Rno)
- il6: implicated via orthology, IEA based on IL6 (Hsa) | marker via orthology, IEA based on IL6 (Hsa)
- lta: implicated via orthology, IEA based on LTA (Hsa)
- ly97.2: marker via orthology, IEA based on Cd59b (Rno)
- glo1 (glyoxalase 1): implicated via orthology, IEA based on GLO1 (Hsa)
- adma: marker via orthology, IEA based on ADM (Hsa)
- ccl38.6: marker via orthology, IEA based on Ccl2 (Rno)
- mhc2dgb: implicated via orthology, IEA based on HLA-DQB1 (Hsa), HLA-DRB1 (Hsa); IEA based on HLA-DQB1 (Hsa)
- admb: marker via orthology, IEA based on ADM (Hsa)
- crp7: marker via orthology, IEA based on CRP (Hsa)
- nutf2: implicated via orthology, IEA based on Nutf2 (Rno) | marker via orthology, IEA based on NUTF2 (Hsa)
- cxcl12a: marker via orthology, IEA based on CXCL12 (Hsa)
- fuca1.2: marker via orthology, IEA based on Fuca1 (Rno)
- gapdh: marker via orthology, IEA based on Gapdh (Rno)
- cdkal1: implicated via orthology, IEA based on CDKAL1 (Hsa)
- clu: implicated via orthology, IEA based on CLU (Hsa)
- f7: marker via orthology, IEA based on F7 (Hsa)
- slit2 (slit homolog 2 (Drosophila)): marker via orthology, IEA based on Slit2 (Rno)
- atg7: marker via orthology, IEA based on Atg7 (Rno)
- flt1: marker via orthology, IEA based on Flt1 (Rno) | implicated via orthology, IEA based on FLT1 (Hsa)
- dll4: marker via orthology, IEA based on DLL4 (Hsa)
- glulb (glutamate-ammonia ligase (glutamine synthase) b): marker via orthology, IEA based on Glul (Rno)
- elovl4a: marker via orthology, IEA based on Elovl4 (Rno)
- ccl35.1: marker via orthology, IEA based on CCL5 (Hsa)
- casp3a: marker via orthology, IEA based on Casp3 (Rno)
- f13a1b: marker via orthology, IEA based on F13A1 (Hsa)
- lnc.veal2: implicated, TAS (gib005) PMID:34180064
- gh1: implicated via orthology, IEA based on GH1 (Hsa)
- tlr4ba: implicated via orthology, IEA based on TLR4 (Hsa)
- serpina1: marker via orthology, IEA based on SERPINA4 (Hsa)
- pik3cg: marker via orthology, IEA based on Pik3cg (Rno)
- sgf29: implicated via orthology, IEA based on SGF29 (Hsa)
- angpt1: implicated via orthology, IEA based on ANGPT1 (Hsa)
- apoea: implicated via orthology, IEA based on APOE (Hsa)
- itgb3a: marker via orthology, IEA based on ITGB3 (Hsa)
- mhc1zca: implicated via orthology, IEA based on HLA-B (Hsa); IEA based on HFE (Hsa)
- itga4: implicated via orthology, IEA based on Itga4 (Rno)
- itgb3b: marker via orthology, IEA based on ITGB3 (Hsa)
- insra (insulin receptor a): implicated via orthology, IEA based on Insr (Mmu)
- gstt1b: implicated via orthology, IEA based on GSTT1 (Hsa)
- cldn1: marker via orthology, IEA based on Cldn1 (Rno)
- gc: marker via orthology, IEA based on GC (Hsa)
- mmp2 (matrix metallopeptidase 2): marker via orthology, IEA based on MMP2 (Hsa)
- rnasel2: implicated via orthology, IEA based on ANG (Hsa)
- mysm1: implicated via orthology, IEA based on MYSM1 (Hsa)
- crp3: marker via orthology, IEA based on CRP (Hsa)
- angpt2a: implicated via orthology, IEA based on Angpt2 (Rno)
- hgfa: marker via orthology, IEA based on HGF (Hsa)
- ngfb: implicated via orthology, IEA based on Ngf (Rno) | marker via orthology, IEA based on NGF (Hsa)
- vps26a: implicated via orthology, IEA based on VPS26A (Hsa)
- kdm1a (lysine demethylase 1a): marker via orthology, IEA based on KDM1A (Hsa)
- vwf: marker via orthology, IEA based on VWF (Hsa)
- elnb: implicated via orthology, IEA based on ELN (Hsa)
- gstt1a: implicated via orthology, IEA based on GSTT1 (Hsa)
- ggt1a: marker via orthology, IEA based on GGT1 (Hsa)
- ccn2a: marker via orthology, IEA based on Ccn2 (Rno)
- apobb.1: implicated via orthology, IEA based on APOB (Hsa)
- smtlb: implicated via orthology, IEA based on GH1 (Hsa)
- serpine1: implicated via orthology, IEA based on SERPINE1 (Hsa)
- hrasb: implicated via orthology, IEA based on Hras (Rno)
- ptena: marker via orthology, IEA based on Pten (Rno)
- insb: implicated via orthology, IEA based on INS (Hsa)
- nppa (natriuretic peptide A): marker via orthology, IEA based on NPPA (Hsa)
- mhc2dab: implicated via orthology, IEA based on HLA-DQB1 (Hsa); IEA based on HLA-DQB1 (Hsa), HLA-DRB1 (Hsa)
- apobb.2 (apolipoprotein Bb, tandem duplicate 2): implicated via orthology, IEA based on APOB (Hsa)
- f13a1a.1: marker via orthology, IEA based on F13A1 (Hsa)
- xrcc1: implicated via orthology, IEA based on XRCC1 (Hsa)
- akt1: marker via orthology, IEA based on Akt1 (Rno)
- casp9: marker via orthology, IEA based on CASP9 (Hsa)
- cfbl: implicated via orthology, IEA based on CFB (Hsa)
- egfrb: marker via orthology, IEA based on EGFR (Hsa)
- sod3a: implicated via orthology, IEA based on SOD3 (Hsa)
- uts2a: marker via orthology, IEA based on UTS2 (Hsa)
- gstm.1: implicated via orthology, IEA based on GSTM1 (Hsa)
- glula: marker via orthology, IEA based on Glul (Rno)
- apoa4b.1: marker via orthology, IEA based on APOA4 (Hsa)
- apoa4b.2: marker via orthology, IEA based on APOA4 (Hsa)
- il1b: marker via orthology, IEA based on IL1B (Hsa)
- mhc1zda: implicated via orthology, IEA based on HLA-B (Hsa); IEA based on HFE (Hsa)
- ggt1b (gamma-glutamyltransferase 1b): marker via orthology, IEA based on GGT1 (Hsa)
- insrb: implicated via orthology, IEA based on Insr (Mmu)
- vdra: implicated via orthology, IEA based on VDR (Hsa)
- oclnb: marker via orthology, IEA based on Ocln (Rno)
- cyba (cytochrome b-245 alpha chain): marker via orthology, IEA based on Cyba (Rno)
- hrasa: implicated via orthology, IEA based on Hras (Rno)
- apoeb: implicated via orthology, IEA based on APOE (Hsa)
- fuca1.1: marker via orthology, IEA based on Fuca1 (Rno)
- akr1b1.2: implicated via orthology, IEA based on AKR1B1 (Hsa), Akr1b1 (Rno); IEA based on AKR1B1 (Hsa) | marker via orthology, IEA based on Akr1b1 (Rno)
- mespbb (mesoderm posterior bb): marker via orthology, IEA based on MESP1 (Hsa)
- uts2b (urotensin 2, beta): marker via orthology, IEA based on UTS2 (Hsa)
- hif1aa: marker via orthology, IEA based on HIF1A (Hsa) | implicated via orthology, IEA based on Hif1a (Rno)
- nr3c1: marker via orthology, IEA based on Nr3c1 (Rno)
- mhc1zba: implicated via orthology, IEA based on HFE (Hsa); IEA based on HLA-B (Hsa)
- crp5: marker via orthology, IEA based on CRP (Hsa)
- mfn2: marker via orthology, IEA based on Mfn2 (Rno)
- hgfb: marker via orthology, IEA based on HGF (Hsa)
- ngfa: implicated via orthology, IEA based on Ngf (Rno) | marker via orthology, IEA based on NGF (Hsa)
- apoba: implicated via orthology, IEA based on APOB (Hsa)
- elovl4b: marker via orthology, IEA based on Elovl4 (Rno)
- rbp4: marker via orthology, IEA based on RBP4 (Hsa)
- wfs1b: implicated via orthology, IEA based on WFS1 (Hsa)
- crp4: marker via orthology, IEA based on CRP (Hsa)
- mhc2d8.45b1 (major histocompatibility complex class II d8.45b1): implicated via orthology, IEA based on HLA-DQB1 (Hsa), HLA-DRB1 (Hsa); IEA based on HLA-DQB1 (Hsa)
- apoa4a: marker via orthology, IEA based on APOA4 (Hsa)
- igf1rb: marker via orthology, IEA based on Igf1r (Rno)
- tnfa: marker via orthology, IEA based on TNF (Hsa) | implicated via orthology, IEA based on LTA (Hsa), TNF (Hsa); IEA based on LTA (Hsa)
- pgfa: marker via orthology, IEA based on Pgf (Rno)

Further genes annotated to more specific terms (22):
calua srsf6b enpp2l pdgfbb pparg col5a2a cald1a coro1cb pdgfrb il6r map3k8 enpp2 cald1b ptpn1 ccn1 col5a2b coro1ca bcor srsf6a calub col6a3 pdgfba
